Organism: Caenorhabditis elegans
Source: WormBase phenotype annotations

Genes whose perturbation gives this phenotype (1):
- hlh-6 (Helix-loop-helix protein 6): (allele) WBPaper00032277

Phenotype: gland cell development variant
Any variation in the progression of a gland cell over time, from initial commitment of the cell to a specific fate, to the fully functional differentiated cell compared to control.
Identifier: WBPhenotype:0000813
Parent terms: is a cell development variant
